Organism: Homo sapiens
Source: Harmonizome dataset PFOCR Pathway Figure Associations 2024
Set type: pathway
Association: protein-pathway associations extracted from figures in published literature
Measurement: association by literature curation

Genes (7):
CDK2 CDH1 JUP RARA PML CDKN1B CTNNB1

Gene list: PMC10831402__F2
Suggested PML/RARA-related signaling pathway that leads to cell proliferation and the evasion of apoptosis (Pathway Figure Optical Character Recognition, )
Study: PMC10831402
Link: https://pfocr.wikipathways.org/figures/PMC10831402__F2.html
